aspartate metabolic process
Dictyostelium discoideum, Gene Ontology annotations

The chemical reactions and pathways involving aspartate, the anion derived from aspartic acid, 2-aminobutanedioic acid.

Identifier: GO:0006531
Synonyms: aspartate metabolism
Parent terms: is a amino acid metabolic process; is a dicarboxylic acid metabolic process
Child terms with annotated genes: L-aspartate biosynthetic process (2); L-aspartate catabolic process (1)
Aspect: biological process
Evidence codes: ISS sequence or structural similarity

Genes annotated directly (2):
- aatA (aspartate aminotransferase): involved in, ISS
- aatB (aspartate aminotransferase): involved in, ISS
